Organism: Caenorhabditis elegans
Source: WormEnrichr library GO Biological Process AutoRIF Predicted zscore
Set type: genes predicted for the term from their co-expression with genes already linked to it

Genes (200):
ing-3, npp-2, fcd-2, C32D5.10, C41D11.3, pqe-1, daf-18, clsp-1, tlk-1, lex-1, npp-10, mcm-3, orc-1, mtm-3, hcp-1, scc-1, vab-1, pig-1, smc-3, gsox-1, drsh-1, ubr-5, let-526, kin-4, Y119C1A.1,
crml-1, hcp-6, prp-8, mes-1, T05A12.4, smk-1, dsh-2, wnk-1, sas-4, mcd-1, phf-10, lin-13, wee-1.3, cdc-25.2, isw-1, tres-1, kin-18, K04C1.2, unc-61, ceh-38, ifet-1, ZK829.9, cbp-1, unc-71, meg-2,
C50F2.2, T11G6.5, nasp-2, brf-1, sqv-5, pqn-20, Y48G1C.8, sel-5, pis-1, meg-3, npp-8, lat-1, pdzd-8, dcap-2, spr-5, picc-1, F23D12.2, rict-1, scc-3, npp-7, F12F6.1, F31F6.2, cdl-1, pole-1, Y77E11A.7,
ubq-1, lin-35, B0511.12, set-21, ced-4, hsr-9, cdc-14, pqn-59, dpy-21, W03C9.2, gls-1, npp-14, wdr-20, let-418, gex-3, dut-1, age-1, bltp-2, sumv-1, cnk-1, mel-28, bet-1, aka-1, usp28, glp-1,
F11A10.5, swsn-7, C02F12.8, ced-9, unc-59, ccep-97, cbpl-1, zen-4, rbr-2, sur-2, usp-48, wapl-1, citk-1, hmp-2, rad-54.L2, panl-3, sup-17, lsy-12, top-2, zif-1, mcm-7, C49F5.6, dpy-28, lem-3, spat-3,
lin-36, xpo-1, C06A5.3, ergo-1, citk-2, srgp-1, gon-14, lag-1, capg-1, tmem-131, aph-1, jhdm-1, kle-2, mex-5, F59E12.9, dnj-5, icp-1, R09F10.3, Y24F12A.1, athp-1, rbm-12, F56C9.10, mbk-2, patr-1, gld-3,
cdt-2, csb-1, pbrm-1, ced-5, gon-4, baz-2, let-711, trcs-2, ulp-2, sin-3, cyk-4, him-1, thoc-2, noca-1, ctf-4, mcm-2, tam-1, mask-1, K09E3.7, par-3, wdr-5.3, unc-40, smc-4, rif-1.1, pup-2,
ani-1, mes-4, tim-1, lin-54, jmjd-2, sdc-1, emb-5, hsf-1, rcor-1, lsd-1, W04A8.6, plk-1, C50B6.3, ztf-8, cam-1, rig-4, maco-1, efl-1, meg-1, swsn-2.2, swsn-4, egl-27, C50E3.12, nfi-1, F26G1.1

Gene set: positive regulation of cell proliferation (GO:0008284)
